UGGGAGG
Homo sapiens, miEAA, miRBase Seed family mature

microRNAs (7):
- hsa-miR-1273h-5p
- hsa-miR-30b-3p
- hsa-miR-3689a-3p
- hsa-miR-3689b-3p
- hsa-miR-3689c
- hsa-miR-6779-5p
- hsa-miR-6780a-5p
